# glucocorticoid deficiency 5

Organism: Homo sapiens
Source: GenCC gene-disease validity submissions

Genes (1):
- TXNRD2 (thioredoxin reductase 2): limited (unknown, Labcorp Genetics (formerly Invitae)) PMID:30237576 PMID:32476818; strong (autosomal recessive, PanelApp Australia) PMID:21247928 PMID:24601690

Identifier: MONDO:0040502
